STK10 human kinase ARCHS4 coexpression
Homo sapiens, Enrichr library ARCHS4 Kinases Coexp

Set type: genes whose expression correlates most with the named gene across public RNA-seq samples
Resource: http://amp.pharm.mssm.edu/archs4

Genes (299):
VASP, MYO9B, FLI1, RNF166, AP5B1, CXCR1, RCSD1, INPP5D, PTPRJ, CARD11, MLLT6, LRCH4, ZDHHC18, RASGRP2, RASA3, TIPE2, STK40, PREX1, ADGRE2, WIPF1, MMP25, CTSS, RPS7P13, PIGX, PTPN6,
VAV1, ABHD17A, CFP, TRAPPC10, MYD88, HLA-E, CYTH1, LCP1, PTPRC, ARHGEF18, ANP32AP1, FPR2, LAIR1, NADK, SUN2, RNPEPL1, MEFV, ARHGAP45, CSF2RB, STAT5B, ADGRG3, GNAI2, ATP2A3, PIK3CD, MPEG1,
LCP2, RGS14, TXNIP, PILRA, CD48, CCR3, CTDSP1, MNDA, ARHGAP9, PPP1R18, NBEAL2, RPS6KA1, STXBP2, ARHGAP4, SASH3, CD37, COTL1, YPEL3, CTD-2207O23.3, EHBP1L1, ADGRE5, CORO7, GIMAP5, SELPLG, HLA-B,
C5AR1, BTN3A1, GRK6, PRKCD, MYO1F, RASSF2, CEACAM3, BTN3A3, ATG16L2, HRH2, DOCK2, RASAL3, PPP1R9B, HK3, ZNF276, FAM53B, RUNX3, ARRB2, CASP8, ADCY7, LILRB2, ARHGEF1, PPM1M, SAP25, TMC8,
ZAP70, CCDC88B, SLC12A9, SIRPB2, PACS1, CORO1A, NCF4, RASSF3, PLEKHO2, EVI2B, TGFB1, KLF2, STK38, ADAM8, NCF1, SMAP2, GMIP, SIGLEC14, FAM78A, XPO6, TRANK1, CYLD, TLR2, C19orf38, SORL1,
TLR1, MCL1, ARHGAP25, SIRPB1, ABTB1, ICAM3, KLF13, HCLS1, TAP2, NCKAP1L, SIGLEC9, SECTM1, TNFRSF10C, FMNL1, LSP1, SIPA1, FLOT2, LRRC25, PTK2B, C11orf21, GBP2, JAK3, ARHGAP27, TRAF3IP3, UNC13D,
RELT, TEP1, GPSM3, LITAF, SH3BP2, DPEP2, EFHD2, TLR8, LILRA2, NCF1C, ADGRE3, DENND1C, ETS1, IL10RA, APBB1IP, MYO1G, ITGB2, CHST15, SHKBP1, RBL2, LAPTM5, CSK, NCF1B, CD4, RASGRP4,
DENND4B, FPR1, TRAPPC14, LILRB3, DOCK8, FCN1, CDC42SE1, DEF6, THEMIS2, MOB3A, GIMAP1-GIMAP5, ITGAX, RNASET2, UBASH3A, IRF1, TYK2, IL16, NAP1L4P3, RPS10P20, STX11, ITGAM, SAMHD1, LFNG, TNFRSF1B, VSIR,
CD300LB, ALOX5, IL4R, TAGAP, UBE2I, EML3, FGD3, TCIRG1, TMC6, OSCAR, TNFRSF14, NLRC5, KCNAB2, WAS, SLC12A6, LILRA6, RAC2, CD3E, STAT6, DOK3, FYB1, CCDC57, EVL, JAML, GLT1D1,
GIMAP8, GRK2, MYPOP, PLCB2, PSTPIP1, RP11-90H3.2, SIGLEC5, ITGAL, SEMA4D, ABCA7, PSD4, CYTH4, HLA-C, CYBA, NLRP1, RASSF5, FGR, MX2, PTAFR, ARID5A, RPL15P1, ACAP1, P2RY13, AOAH, CXCR2,
MAP3K3, LILRA1, ARAP1, EEIG1, CYBC1, CD53, CLEC7A, SSH2, LIMD2, NLRC4, RIPOR2, RAB43, NOD2, SBNO2, WWP2, SYTL1, AQP9, RGS19, NCF2, SH3BP1, PARVG, SPI1, LYN, SNX20, MSN,
PIK3R5, RARA, S1PR4, FCGR3A, TLN1, NFAM1, PRF1, HLA-A, DENND3, CTB-133G6.1, AC018755.18, RIN3, IKZF1, CCDC88C, HCK, RNF149, TAP1, IL6R, TBC1D10C, CD7, AKNA, ARL4C, R3HDM4, IL17RA
